# Rbpjl (recombination signal binding protein for immunoglobulin kappa J region-like)

Organism: Mus musculus
Source: ChIP-Atlas target genes
Method: ChIP-seq peaks within 1 kb of the transcription start site, averaged over public experiments; at most 1,000 genes are listed

Genes ranked by mean peak score (1000):
Mrpl44, Nme1, Chordc1, Drg2, Uspl1, Kctd5, Kirrel2, Mrpl1, Dus1l, Rab33b, Ccdc57, Clps, Dmap1, Cel, Cdc16, Rbpjl, Usp30, Insig1, Rrp15, Med23, Tatdn3, Nsl1, Slc16a12, Ddost, Ints12,
Gstcd, Acsf3, Mrpl39, Klhdc4, Dcaf10, Wdr36, Stx16, Fam149b, Ecd, Snrpd3, Gucd1, Zfp668, Zfp646, Ppip5k2, Gin1, Sugct, Mplkip, Mrps31, Cstf2t, Top3b, Ap1g1, Mkrn3, Dpy19l4, Sf3a3, Mrpl21,
Ighmbp2, Mlec, Kcnq1, Tbc1d7, Dcp1a, Ap3s2, Ssbp1, Cdk5rap1, Nuf2, Slc33a1, 5730455P16Rik, Rnf185, Psmg3, Fra10ac1, Pnliprp1, Ube2j2, Wdr31, Fibp, Rad54l2, Rbm34, Klhl20, Zbtb45, Mtmr9, Taco1, Mrpl30,
Mitd1, Nup133, Nup54, Tbp, Mettl9, Pex3, Adat2, Zfp560, Isy1, Mrpl3, Acp2, Nup153, Cpa1, Nsfl1c, Tmem222, Ndufa12, Chchd5, Zfp579, Prr15l, Ankrd40, Bms1, Gapdhs, Psmc2, Fbxw8, Rpl37,
Srek1ip1, Cwc27, Trp53rkb, Defb28, Hdac11, Tiam1, Capn9, Man2c1, Mkrn2, Galk2, Cops2, Lonrf2, Btbd8, Tmem101, Snrnp27, Hemk1, Smg8, Tma16, C1qa, Cbfa2t3, Rps19bp1, Ndufs3, Kbtbd4, Yipf2, Timm29,
Rps7, Trp53rka, Rpl29, Mrpl20, Ints14, Tnpo3, Tnfaip8, Dnajc24, Agk, Ttc4, Supt7l, Slc4a1ap, Ndufs7, Itgb3bp, Efcab7, Trpm7, Gfi1, Lsg1, Edc4, Marchf5, Cpeb3, Mtbp, Mrpl13, Commd2, Rexo4,
Mrps18c, Helq, Alkbh3, Mnat1, Utp3, Sec13, Vps25, Ccdc91, Mtif2, BC003965, Rtel1, Rev1, Tmem242, Pcif1, Psmg1, Opa1, Nmnat1, Lzic, Ctrb1, Psmf1, Fam53a, Sdhaf3, Gpr35, Mrpl53, Psmb2,
Golga3, Mrps34, Eme2, Gcat, Rnh1, Cacybp, Srp19, Txnl4b, Dhx38, Nsa2, Gfm2, Lfng, Tmem184a, Eif4e2, Wdr74, Dhodh, Med6, Zc3h12d, Tle6, Ndufaf1, Wfikkn1, Ldb3, Pcid2, Cul4a, Nudcd3,
Rpl10a, Gtf3c5, Sec22b, Slc38a3, Cgn, Bag6, Rbbp5, Med17, Zfp114, Nbn, Vps51, Ccar2, Arhgdig, Dad1, Abhd4, Cpped1, Pih1d2, Nkapd1, Exosc4, Dnttip2, Aar2, Sptlc1, Prrg2, Nosip, Fancd2,
Emc3, Lrriq3, Invs, Fpgt, Erp44, Krr1, Ndufc2, Trip4, Mterf4, Rpl9, Lias, Med27, Mphosph10, Mcee, Cdc34, Zmpste24, Gtf3c3, Ppil3, Nif3l1, Folr2, Vps52, Rps18, B230307C23Rik, Ift38, 1700037C18Rik,
Smco4, Gtf2h2, Fjx1, Banp, Ddx56, Ndufs1, Eef1b2, Mfsd6l, Cbx5, Antkmt, Ublcp1, Cavin2, Anapc5, Mtg1, Zdhhc6, Vti1a, Zfp11, Zfpl1, Wdr25, Wars1, Cdca5, Dffb, Cep104, Aurkaip1, Zbtb49,
Lyar, Mrpl16, Yju2, Ift56, Nfx1, Chd9, Dhx33, Cwc25, Haus5, Brd10, 2310057M21Rik, Bloc1s6, Rorc, Rer1, Morn1, Zg16, Ccnc, Scgb1c1, Sec24a, Tars2, Ndufb3, Hycc2, Dsg2, 4930453N24Rik, Cnot10,
Nvl, Fam227b, Dtwd1, Ndufa10, Gm1604b, Gemin7, Tfap4, Lin37, Tefm, Slc29a1, Nkap, Grpel2, Ppp1r11, Eif1ad, Banf1, Sar1b, Rlf, Mrpl58, Bdp1, Arhgap24, Eif3f, Gtf2h3, Eif2b1, Noc4l, Ddx51,
Zfp384, Mpp3, Adgra3, Pigc, 4930558K02Rik, Nelfa, Cpsf1, Klhdc2, Nup214, Tysnd1, Zmynd8, Fem1b, Stx18, Chchd2, Fbxo22, Vcf1, Mtnap1, Zbtb38, Ptcd2, Mrps27, Caap1, Rbm22, Epn1, Emc7, Nol6,
Fam8a1, Timm44, Zfp433, Gm32687, Sppl2a, Polr3b, Tmem68, Tgs1, Zfp408, Trim41, Ppid, Gabpa, Ddx18, Atp5pf, Cfap298, Ube4a, Lonp1, Catsperd, Slc39a6, Elp2, Vps13b, Pigg, Rab18, Lig4, Abhd13,
Anapc10, Abce1, Cdc50a, Mxra8, Dynlt2a2, Dynlt2a3, Otud7b, Dnlz, Ino80b, Ermardl2, Gamt, Nolc1, Tsen15, Trub2, Snrnp200, 1810024B03Rik, Pdss1, Tut1, Ctrl, Tpr, Odr4, Mro, Trmu, Elmo2, Nudt15,
Zfp13, Rpl3l, Mbtps2, Dars1, Magohb, Rrp1, Tor1aip2, Tor1aip1, Tbl3, Nploc4, Eapp, Tbc1d8, Krtap9-21, Ssna1, Slc39a3, Anapc2, Med9, Erlin2, Uba5, Aopep, Acad11, Trnt1, Ybey, Mcm3ap, Zfp770,
Madcam1, Bloc1s5, Kif15, Cc2d1a, Brme1, 1110059G10Rik, Ruvbl1, Rph3al, Zbtb18, Atg7, Ints5, Prkrip1, Micu2, Krtap9-22, Kifc5b, Tmem39a, Hspb1, Cdadc1, Tcte3, Pacrgl, Ermard, Tmem41b, Ermardl1, Mtor, Sgk2,
Rpusd2, Cuzd1, Mrm3, Glod4, Smarcd2, Pfas, Rrm1, Lgals12, Tyw5, Maip1, Ap2b1, Cela1, Myo7a, Mecr, Ahcyl1, Klhl22, Try10, Aaas, Pdk1, Dnajc30, Bud23, Nupr1, Eif2s3x, Slc39a13, Ralgps1,
Ddx1, Appl2, Stag3, Jrk, Gpc2, Esyt2, Cx3cl1, Ube3b, Klk1, Kctd10, Tubgcp6, E2f4, Chlsn, Ankrd37, Brms1, Taf9, Rad17, Ak6, Ptpn21, Depp1, Lgals1, Bbs1, Zfp715, Nol10, Farsa,
Lrrtm2, Pomp, Secisbp2, Kif2c, Tspan12, Rps29, Guf1, Dcbld1, Acbd6, Eva1b, A130010J15Rik, Hdgf, Skic8, Ppil4, Brca2, Krtap9-1, Nek9, Smim13, Hjurp, A730008H23Rik, Homer2, Senp1, Pfkm, Utp15, Ankra2,
Nsg2, Ndufv1, Rmp24, Lrtm2, Parp16, Reg1, Tef, Vps45, Tmem69, Prss8, Phb2, Emg1, Tex14, Rpl23, Zfp865, Naa35, Cnot1, Rgl2, Otud6b, Trmt112, Prdx5, 1110038F14Rik, Nelfb, Champ1, Birc6,
Tssc4, Magoh, Sspn, Hspbp1, Mettl25b, Isg20l2, Eef1ece2, Eef1akmt4, Alg3, Pinx1, Zfand2a, Fzd5, Tmem203, Ndor1, Dimt1, Gtse1, Cdk18, Asmt, Rtf2, Fam167a, Dguok, Nfe2l2, Cops8, Rab26, 2900026A02Rik,
Zer1, Sult2b1, Serac1, Gtf2h5, Eprs1, Sde2, Pemt, Mrpl55, Vmp1, Ptrh2, Xrcc4, Tmem167, H6pd, Mrc1, Ppy, Xrcc5, Mbip, Rap1gap, Smu1, Gtpbp3, Abcf2, Fbxw7, Wdr53, Fbxo45, Tbck,
Aimp1, Rmdn3, Krtap9-20, Nme2, Pacc1, Cnpy3, Wdr11, Triap1, Gatc, Vamp1, Usp8, Ppig, Hint3, Med20, Gm20517, Bysl, Zfp768, Uqcc6, Prss23, Katnal1, Ap2m1, Sstr1, Zgpat, Proser1, Nhlrc3,
Arfrp1, Timm9, Neil1, 2700049A03Rik, Rnaset2b, Try5, Spout1, Spint2, Mat1a, Angptl8, Erln, Rad51d, Trib1, Gck, Fdxacb1, Cfap68, Fxyd1, Cela3b, Arhgef38, Yrdc, Edem3, 1110065P20Rik, Tsnax, Krtap9-5, Snrpc,
Pkd2l2, Pus10, Etfbkmt, Wdr45b, Polr1f, Pigq, Ppp1r3c, Nudt19, Ccdc126, Kxd1, Aptx, Mterf1b, Gtpbp10, Ufm1, Rnase4, Ctu1, Ang, Ddx49, Cope, Polr2k, Usp20, BC005624, Tada3, Nop16, Higd2a,
Arpc4, Ap1b1, Smg7, Ift52, Dgat2, Thumpd3, Man1b1, Bcl7b, Pgap3, Atg16l2, Trap1, Ndufaf7, Cebpz, Fbxo16, Bloc1s4, Il17c, Fam13a, Lmbr1, Mfsd8, Kifc1, Cngb1, Ubac2, Nudt5, Nbea, Cdc123,
Mterf1a, Bok, Cd2bp2, Rnf141, Tssk6, Ndufa13, Mef2d, Idh3b, Unc79, Tep1, Mrps17, Hps5, Gtf2h1, Wdr24, Tufm, Slf2, Ddx27, Rab23, Gar1, Nqo2, Atg5, Rbm28, Pop4, Fut1, Aasdh,
Mrps21, Klf13, Slbp, Fubp3, Nipbl, Zbtb2, Lrwd1, Alkbh4, Tmem147, Leng9, Rdh14, Mrpl2, Klc4, Cap1, Fbxw2, Camk1d, Ormdl3, Arb2a, P2ry14, Cdc42ep5, Asxl2, Thoc3, Rpl24, Supv3l1, Rbm42,
Polr3f, Dzank1, Ppan, Gpatch8, Pnliprp2, Rnps1, Plekhm3, Cbr4, Slc35f5, Hes6, Trub1, Nat10, Rnaset2a, Ppp4c, Nfkbil1, Atp6v1g2, Zc3h13, Ap1m1, Pacsin2, Eloa, Cracdl, Cstpp1, Brf2, Srsf11, Slco4a1,
Bcl10, Trmt5, Slc38a6, Exoc3, Stoml2, Gm33887, Echdc1, Pou2af2, Fam98b, Pygo2, Rsbn1, Plaa, Mettl6, Eaf1, Zfp142, Bcs1l, Psph, Kmt2b, Cct6a, Hsp90ab1, Them4, Cldn3, Zpbp, Zfp607b, Txn2,
Stk16, Glb1l, Ccz1, Pdcd7, Pgbd1, Sipa1l3, Prpf6, Egr1, Dohh, Sh3glb1, Ggt5, Fbxw11, Stard3, Grb7, Irgq, Tcea1, Zfp959, Klb, Ssr2, Setx, Tshz2, Trmt61a, Cxxc1, Inppl1, Dstyk,
Zfp52, Xpnpep3, St13, Cdc37l1, Ttc9, Slc35a1, Map3k7, Cabp2, Snapc5, Wapl, Reg3d, Zbtb12, Rufy4, Hnf4a, Cdk11b, Nubpl, Gtf2h4, Acad9, Cwf19l1, Psma6, Taf11, Spty2d1, Gal, Nifk, Glg1,
Mapkap1, Ak1, Atrip, Zfp580, Clptm1l, Mrpl48, Mrpl34, Haus6, Abhd8, Tfam, Nsun4, 6030468B19Rik, Sphk2, Rpl18, Wdr72, Chd4, Srrt, Myo1h, Tsku, Prdm10, Pepd, Ncbp2, Hcrtr1, Abca1, Ncbp2as2,
Gle1, Bicdl2, Alox15, Mdn1, Ccdc97, Apmap, Ipo8, Aip, Rnf6, Ipo11, Tfip11, Amer1, Uqcrfs1, Taar8a, Mettl8, Dcaf17, Mrpl40, Hira, Fkbp1a, Syngr2, Igfals, Atxn7l1, Pcnx4, Eya3, Adh5,
Abt1, Sec11a, Naxd, Mia, Ap5s1, Raet1d, Elp1, Abitram, Snx15, Gjb1, Phf5a, Aco2, Mfn2, Dennd1b, Ube2n, Cd63, Ssu72, Oxnad1, Dph3, Clcn3, Ppwd1, Lamb3, Cenpk, Rab30, F2rl1,
Phrf1, Nup155, Cenpw, Setdb1, Nt5c3, Bcar3, Dlat, Gsn, Arhgef2, Plpp6, Klf15, Kif12, Actl6a, Spata6l, Raet1e, Raet1c, Raet1b, Polr2m, Krtap1-3, Atpaf1, Cdc37, Bbc3, Mrpl4, Sphk1, Zfp236,
Tomm6, Tmco1, Qtrt2, Psme3, Gale, Ccdc191, Bnip2, Bmp3, Tbc1d19, Sap30bp, Recql5, Mpzl3, Cep135, Dcaf1, Tmem9, Smpd4, Trim7, Scfd2, Ptpn2, Bet1, Rpe, Pigu, Gcc2, Vwa8, Rpl15,
Nkiras1, Ypel5, Hif3a, Colgalt1, Chmp1b, Zscan22, Tmtc4, Ndufb6, Zbtb22, Stbd1, Senp2, Sema4d, Elf3, Trmt10a, Mttp, Taar8c, Selenok, Sap30l, Ccna2, Hlcs, C1d, Lrrc40, Med13, Ergic2, Chmp7
